GOBP_CELLULAR_RESPONSE_TO_ABIOTIC_STIMULUS
Homo sapiens, MSigDB 2026.2.Hs, GO biological process

cellular response to abiotic stimulus

Exact source: GO:0071214

Members (318):
RRH, H2AC25, AQP5, CHP1, AKR1B1, YBX3, PIK3CA, PECAM1, SLC12A6, SCNN1D, DDB2, MCOLN1, TSPO, PRAP1, GATA3, GRK1, MC1R, GRK7, DHX36, LRRC8E, PALM, TGFB1, SMPD1, GRB2, ERRFI1,
OPN4, TMEM161A, PTGER4, SDE2, TSPYL5, GNAQ, KCNK1, COPS9, MAP3K14, MAP3K20, RGS9, RUVBL2, PDE2A, METTL3, TRIAP1, POLK, XPA, ITGB3, TNFRSF10A, MDM2, MAP2K4, SLC24A4, SPIDR, RAB11FIP5, STK11,
CASP8AP2, TMEM109, ATR, NSMCE3, TEK, MME, ST20, TLR4, CLOCK, TMEM87A, FXYD2, GOT1, CALR, MAPK13, HUS1, IL13, BNIP3, FBP1, GPR52, ICMT, ADSS2, NET1, POLD3, INTS7, TLR8,
EFHD1, KDM4D, RAD51, PLEC, HABP4, SAG, ITGA2, SLC2A1, TRPV4, SCNN1A, EIF2AK4, CNOT12, GADD45A, FAS, GRK4, FBXW7, GPR68, CUL4A, CERS1, TRPV1, EIF2S1, LRRC8D, CRY1, GCLC, SCNN1B,
IRF1, HPCA, CRYAB, HSP90AA1, KCNJ2, CASP5, CASP1, PPID, TIMP1, SLC38A2, FGF2, ERCC4, HSF1, BAK1, N4BP1, BRCA2, NMT2, WNK3, PIEZO2, MAPK14, MTOR, GJA1, KCNK4, KCNK3, CAB39,
BMP6, CRY2, NSMF, NIPBL, PDE6H, NPPA, COL1A1, ATP1A2, ASIC2, SLC4A11, RAD9A, RHBDD1, NPM1, TNFSF14, NEDD4, PKD2L1, HYAL2, HRAS, MMP9, GNAS, ASCL1, HYAL3, WRN, USP28, TNFRSF10B,
NINJ1, PKD2, XPC, LRRC8C, PCNA, RGR, ANKRD1, YAP1, SIPA1, GUCY2D, TAF1, TRPV3, PDE6A, TNFRSF1A, PDE6B, MMP2, EGR1, SLC25A23, OXSR1, RELB, HVCN1, MIR21, NLRP3, ATM, BARD1,
TRPM1, MICU1, OPN3, PYCARD, NLK, SIRT1, RPTOR, CUL4B, TNF, BRCC3, FIGNL1, RAD1, TP53, CLN3, GNAT2, XRCC6, TLR5, IL1B, PTGS2, TMEM150C, PARTICL, NFKB1, PTPRK, ELK1, RHO,
ATP1A1, ACTR5, RAD51AP1, GAB1, ARR3, NLRP1, PTPN11, GNAT1, MAPK3, CASP9, NMT1, CHEK1, OPN1LW, CDKN1A, GUCY2F, TNFRSF8, DSG1, KDM1A, MMP3, NEUROD2, AVPR1A, OPN1MW2, OPN1SW, HYAL1, SCN2A,
DDB1, CLCN2, RHOB, MYC, PIEZO1, CAPN3, SCN7A, OPN5, SOX9, YY1, ERCC1, ECT2, RCSD1, CRIP1, CAMKMT, MAPK11, BRCA1, CASP8, MLST8, REST, CRADD, CD40, IFI16, NOC2L, KCNK9,
CASP3, ARHGEF2, OPN1MW3, RBX1, MAP3K2, AURKB, XRCC5, BLM, ZBTB1, NUCKS1, ASIC1, MAG, PDE6C, MAPK8, PRKCD, MYD88, TLR3, LIG4, SFRP2, FADD, ATF4, BCL10, MAP3K1, ZFP36L1, OPN1MW,
PARP1, SFRP1, CASP2, INO80, SLC24A2, SWI5, LTBR, SCNN1G, RAD9B, GPR88, WNK1, MFAP4, PTEN, RAB11B, F11R, MMP1, GPR65, LCN2, PKD1L3, EPO, SLC9A1, NFAT5, LETM1, CYBA, GPLD1,
KCNK18, KCNK15, SERPINB6, RHNO1, AQP1, BABAM2, RPL26, DAG1, TLR7, INSRR, GPR4, STK39, MYLK, BAD, EEF1D, TANK, CNN2, DDX3X
